Organism: Caenorhabditis elegans
Source: WormEnrichr library GO Biological Process GeneRIF
Set type: genes linked to the term through PubMed papers that mention both

Genes (13):
cnb-1 dab-1 dpy-23 ehs-1 itsn-1 nca-2 rab-5 rabx-5 sng-1 unc-13 unc-31 unc-41 unc-77

Set: synaptic vesicle recycling (GO:0036465)
